Phenotype: adductor muscle
Species: Danio rerio
Database: ZFIN single-gene phenotypes, by affected structure or process
Description: A muscle that brings a body part closer to the sagittal plane of the body.
Identifier: ZFA:0005268
Parent terms: is a skeletal muscle
Child terms with annotated genes: primitive pectoral fin adductor (2)
Aspect: zebrafish anatomy

Genes whose perturbation gives this phenotype (1):
- met (MET proto-oncogene, receptor tyrosine kinase): (decreased amount) met<umu7/umu7>; i135Tg ZDB-PUB-190711-9

Further genes annotated to more specific terms (1):
- aldh1a2 (aldehyde dehydrogenase 1 family, member A2)
